Relations of Homo sapiens YWHAH-AS1 in curated interaction databases, through Pathway Commons

YWHAH-AS1 interacts with ONECUT1 (BIND) [PMID 14988562].